Organism: Mus musculus
Source: miEAA, miRWalk GO mature

microRNAs (20):
mmu-let-7b-5p, mmu-miR-124-3p, mmu-miR-136-5p, mmu-miR-140-5p, mmu-miR-149-5p, mmu-miR-15a-5p, mmu-miR-181a-5p, mmu-miR-190a-5p, mmu-miR-19b-3p, mmu-miR-24-3p, mmu-miR-297a-5p, mmu-miR-301b-3p, mmu-miR-340-5p, mmu-miR-34b-5p, mmu-miR-362-5p, mmu-miR-425-5p, mmu-miR-541-5p, mmu-miR-758-3p, mmu-miR-7b-5p, mmu-miR-9-5p

microRNA set: GO0008076 voltage gated potassium channel complex
